Structure: D
Species: Caenorhabditis elegans
Database: WormBase anatomy annotations
Description: Embryonic founder cell
Identifier: WBbt:0004873
Parent terms: is a somatic blastomere
Child terms with annotated genes: D nucleus (1)

Genes expressed here (17):
- fkh-2 (Forkhead box protein fkh-2): WBPaper00004461
- gld-1 (Female germline-specific tumor suppressor gld-1): WBPaper00002610
- gpa-16 (Guanine nucleotide-binding protein alpha-16 subunit): WBPaper00005822
- inx-3 (Innexin-3): WBPaper00005835
- mes-3 (Polycomb protein mes-3): WBPaper00005019
- mex-1 (C3H1-type domain-containing protein): WBPaper00002661
- mrg-1 (Mortality factor related protein 1): WBPaper00028985
- pal-1 (Homeobox protein pal-1): WBPaper00002573 | uncertain, WBPaper00025032
- pkc-3 (Protein kinase C-like 3): WBPaper00059266
- plp-1 (Transcriptional activator plp-1): WBPaper00032400
- scc-1 (Sister chromatid cohesion protein 1): WBPaper00005937
- sdz-33 (F-box associated domain-containing protein sdz-33): WBPaper00024645
- sdz-36 (SKN-1 Dependent Zygotic transcript): WBPaper00024645
- sdz-4 (F-box domain-containing protein): WBPaper00024645
- spn-4 (RRM domain-containing protein): WBPaper00005822
- sun-1 (Sun domain-containing protein 1): WBPaper00006526
- unc-40 (Netrin receptor unc-40): WBPaper00002571

Further genes annotated to more specific terms (1):
ref-1
